# DLGAP4-AS1

Organism: Homo sapiens
Source: Enrichr library lncHUB lncRNA Co-Expression
Set type: genes whose expression correlates most with the named gene across public RNA-seq samples
Resource: https://amp.pharm.mssm.edu/lnchub/

Genes (100):
- AAR2 (AAR2 splicing factor)
- ACOT8 (acyl-CoA thioesterase 8)
- ADRM1 (ADRM1 26S proteasome ubiquitin receptor)
- AGAP3 (ArfGAP with GTPase domain, ankyrin repeat and PH domain 3)
- AKT1S1 (AKT1 substrate 1)
- AP5S1 (adaptor related protein complex 5 subunit sigma 1)
- AP5Z1 (adaptor related protein complex 5 subunit zeta 1)
- ARFGAP1 (ARF GTPase activating protein 1)
- ARHGDIA (Rho GDP dissociation inhibitor alpha)
- ARL2 (ARF like GTPase 2)
- B4GALT2 (beta-1,4-galactosyltransferase 2)
- BMP1 (bone morphogenetic protein 1)
- CARM1 (coactivator associated arginine methyltransferase 1)
- CATSPERH (catsper channel auxiliary subunit eta)
- CCDC124 (coiled-coil domain containing 124)
- CD276 (CD276 molecule)
- CEP295NL (CEP295 N-terminal like)
- CLCN7 (Cl-/H+ antiporter 7)
- CPNE1 (copine 1)
- CTNNBL1 (catenin beta like 1)
- DAPK3 (death associated protein kinase 3)
- DBN1 (drebrin 1)
- DLGAP4 (DLG associated protein 4)
- DMWD (DM1 locus, WD repeat containing)
- DYNLRB1 (dynein light chain roadblock-type 1)
- EMP3 (epithelial membrane protein 3 (MAM blood group))
- ERGIC3 (ERGIC and golgi 3)
- ESS2 (ess-2 spliceosome associated protein)
- FAM209A (family with sequence similarity 209 member A)
- FAM89B (family with sequence similarity 89 member B)
- FHL3 (four and a half LIM domains 3)
- GMEB2 (glucocorticoid modulatory element binding protein 2)
- HGS (hepatocyte growth factor-regulated tyrosine kinase substrate)
- HOMER3 (homer scaffold protein 3)
- HSF1 (heat shock transcription factor 1)
- LGALS1 (galectin 1)
- LIN37 (lin-37 DREAM MuvB core complex component)
- LZTS2 (leucine zipper tumor suppressor 2)
- MAD1L1 (mitotic arrest deficient 1 like 1)
- MANBAL (mannosidase beta like)
- MAP1S (microtubule associated protein 1S)
- MAP2K7 (mitogen-activated protein kinase kinase 7)
- MAPK7 (mitogen-activated protein kinase 7)
- MARK4 (microtubule affinity regulating kinase 4)
- MCRIP1 (MAPK regulated corepressor interacting protein 1)
- METRNL (meteorin like, glial cell differentiation regulator)
- MNT (MAX network transcriptional repressor)
- MOCS3 (molybdenum cofactor synthesis 3)
- MRGBP (MRG domain binding protein)
- MTG2 (mitochondrial ribosome associated GTPase 2)
- NCKAP5L (NCK associated protein 5 like)
- OGFR (opioid growth factor receptor)
- OPN1SW (opsin 1, short wave sensitive)
- P3H1 (prolyl 3-hydroxylase 1)
- PCIF1 (phosphorylated CTD interacting factor 1)
- PEDS1-UBE2V1 (PEDS1-UBE2V1 readthrough)
- PIGU (phosphatidylinositol glycan anchor biosynthesis class U)
- PIP5K1C (phosphatidylinositol-4-phosphate 5-kinase type 1 gamma)
- PLEKHM2 (pleckstrin homology and RUN domain containing M2)
- PLOD3 (procollagen-lysine,2-oxoglutarate 5-dioxygenase 3)
- PLSCR3 (phospholipid scramblase 3)
- RALY (RALY heterogeneous nuclear ribonucleoprotein)
- RBM42 (RNA binding motif protein 42)
- RCN3 (reticulocalbin 3)
- RNF25 (ring finger protein 25)
- RTL8C (retrotransposon Gag like 8C)
- S1PR2 (sphingosine-1-phosphate receptor 2)
- SART1 (spliceosome associated factor 1, recruiter of U4/U6.U5 tri-snRNP)
- SCAF1 (SR-related CTD associated factor 1)
- SCAND1 (SCAN domain containing 1)
- SCYL1 (SCY1 like pseudokinase 1)
- SH3GL1 (SH3 domain containing GRB2 like 1, endophilin A2)
- SLC35H1 (solute carrier family 35 member H1)
- SLC66A1 (solute carrier family 66 member 1)
- SNAPC2 (small nuclear RNA activating complex polypeptide 2)
- SNX21 (sorting nexin family member 21)
- SPNS1 (SPNS lysolipid transporter 1, lysophospholipid)
- SRM (spermidine synthase)
- SSBP4 (single stranded DNA binding protein 4)
- SYDE1 (synapse defective Rho GTPase activating protein 1)
- TBC1D25 (TBC1 domain family member 25)
- THAP8 (THAP domain containing 8)
- TMEM201 (transmembrane protein 201)
- TPD52L2 (TPD52 like 2)
- TRMT61A (tRNA methyltransferase 61A)
- TRPC4AP (transient receptor potential cation channel subfamily C member 4 associated protein)
- UBE2V1 (ubiquitin conjugating enzyme E2 V1)
- UBOX5 (U-box domain containing 5)
- UBTD1 (ubiquitin domain containing 1)
- ZDHHC8 (zDHHC palmitoyltransferase 8)
- ZFPL1 (zinc finger protein like 1)
- ZNF205 (zinc finger protein 205)
- ZNF358 (zinc finger protein 358)
- ZNF362 (zinc finger protein 362)
- ZNF408 (zinc finger protein 408)
- ZNF628 (zinc finger protein 628)
- ZNF668 (zinc finger protein 668)
- ZNF777 (zinc finger protein 777)
- ZNRD2 (zinc ribbon domain containing 2)
- ZSWIM1 (zinc finger SWIM-type containing 1)
